pyropoikilocytosis, hereditary
Homo sapiens, GenCC gene-disease validity submissions

Identifier: MONDO:0009948

Genes (1):
- SPTA1 (spectrin alpha, erythrocytic 1): moderate (autosomal recessive, Ambry Genetics); strong (autosomal recessive, Labcorp Genetics (formerly Invitae)) PMID:1541680 PMID:9192783; strong (autosomal recessive, PanelApp Australia) PMID:3785322 PMID:8018926
